Organism: Homo sapiens
Source: Harmonizome
Disease- or phenotype-causing gene mutations for heritable human diseases or phenotypes curated from biomedical publications

carnosinemia: CNSN
?hydroxykynureninuria: KYNU
acrodermatitis enteropathica: SLC39A4
fucosidosis: FUCA1
  OMIM mapping confirmed by DO. [SN]. (Human Disease Ontology, DOID_14500)
oguchi disease-2: GRK1
lchad deficiency: HADHA
meleda disease: SLURP1
fibrochondrogenesis: COL11A1
danon disease: LAMP2
  OMIM mapping confirmed by DO. [SN]. (Human Disease Ontology, DOID_0050437)
3p- syndrome: DEL3PTERP25
trehalase deficiency: TREH
[phosphohydroxylysinuria]: PHYKPL
dysprothrombinemia: F2
liddle syndrome: SCNN1B, SCNN1G
  OMIM mapping confirmed by DO. [SN]. (Human Disease Ontology, DOID_0050477)
harderoporphyria: CPOX
geniospasm: GSM1
  Involuntary and irregular twitches of the chin. (Human Phenotype Ontology, HP_0012462)
alkaptonuria: HGD
  An amino acid metabolic disorder that involves phenylalanine and tyrosine metabolism with the accumulation of homogentisic acid, a toxic tyrosine byproduct. (Human Disease Ontology, DOID_9270)
macrostomia: MACST
  Distance between the oral commissures more than 2 SD above the mean. Alternatively, an apparently increased width of the oral aperture (subjective). (Human Phenotype Ontology, HP_0000154)
coproporphyria: CPOX
keratoconus 6: KTCN6
?microhydranencephaly: NDE1
keratoconus 4: KTCN4
sitosterolemia: ABCG5, ABCG8
acheiropody: LMBR1
  OMIM mapping confirmed by DO. [SN]. (Human Disease Ontology, DOID_0050603)
sialuria: GNE
  A lysosomal storage disease characterized by increased sialic acid in the urine. (Human Disease Ontology, DOID_3659)
monilethrix: KRT81, KRT86
  OMIM mapping confirmed by DO. [SN]. (Human Disease Ontology, DOID_0050472)
masp2 deficiency: MASP2
c2 deficiency: C2
trimethylaminuria: FMO3
  Increased concentration of trimethylamine in the urine. (Human Phenotype Ontology, HP_0003614)
c5 deficiency: C5
  OMIM mapping confirmed by DO. [SN]. (Human Disease Ontology, DOID_8158)

Collection: OMIM Gene-Disease Associations
